actin monomer sequestering activity
Rattus norvegicus, Gene Ontology annotations

Binding to an actin monomer to prevent it from interacting with other partners or to inhibit its localization to the area of the cell or complex where it is active.

Identifier: GO:0003788
Parent terms: is a protein sequestering activity
Aspect: molecular function
Evidence codes: ISO sequence orthology

Genes annotated directly (2):
- Tmsb15b2 (thymosin beta 15B2): enables, ISO
- Tmsb4x (thymosin beta 4, X-linked): enables, ISO
